Other sprains and strains
Homo sapiens, Enrichr library PheWeb 2019

Set type: genes mapped to variants associated with a trait
Resource: http://pheweb.sph.umich.edu/

Genes (27):
MAP6, NXPH1, RXFP2, DCDC2C, DIRAS2, HMGCL, CDH11, CPQ, PACRG, ADRA1A, TSHR, MEGF8, TSLIG3A, PLCL2, PGM5, RIPK2, WWOX, GTF2A1, ECHDC1, CA8, EPHA4, ZBBX, SLC7A2, ARHGAP26, PTCHD3,
NCEH1, CAMTA1
